mmu-miR-3102-3p
Mus musculus, DIANA-TarBase v9

Targets supported by HITS-CLIP (44):
- Abi2 (abl interactor 2)
- Atxn1l (ataxin 1-like)
- Atxn3 (ataxin 3)
- B4galt1 (UDP-Gal:betaGlcNAc beta 1,4- galactosyltransferase, polypeptide 1)
- Bcl11b (B cell leukemia/lymphoma 11B)
- Calu (calumenin)
- Cmpk1 (cytidine/uridine monophosphate kinase 1)
- Coro6 (coronin 6)
- Cox8a (cytochrome c oxidase subunit 8A)
- Cttnbp2nl (CTTNBP2 N-terminal like)
- Cul1 (cullin 1)
- Cux1 (cut-like homeobox 1)
- Elmo2 (engulfment and cell motility 2)
- Eml4 (echinoderm microtubule associated protein like 4)
- Exoc4 (exocyst complex component 4)
- Haus3 (HAUS augmin-like complex, subunit 3)
- Hspd1 (heat shock protein 1 (chaperonin))
- Hycc2 (hyccin PI4KA lipid kinase complex subunit 2)
- Iffo1 (intermediate filament family orphan 1)
- Lmod2 (leiomodin 2 (cardiac))
- Mapk8ip3 (mitogen-activated protein kinase 8 interacting protein 3)
- Mxd4 (Max dimerization protein 4)
- Nedd4 (neural precursor cell expressed, developmentally down-regulated 4)
- Pacs2 (phosphofurin acidic cluster sorting protein 2)
- Prdm10 (PR domain containing 10)
- Psmb2 (proteasome (prosome, macropain) subunit, beta type 2)
- Rab2a (RAB2A, member RAS oncogene family)
- Rapgef1 (Rap guanine nucleotide exchange factor (GEF) 1)
- Rhoq (ras homolog family member Q)
- Sec24c (SEC24 homolog C, COPII coat complex component)
- Sf3b2 (splicing factor 3b, subunit 2)
- Slc25a11 (solute carrier family 25 (mitochondrial carrier oxoglutarate carrier), member 11)
- Smc3 (structural maintenance of chromosomes 3)
- Spag7 (sperm associated antigen 7)
- Speg (SPEG complex locus)
- Srsf10 (serine and arginine-rich splicing factor 10)
- Stip1 (stress-induced phosphoprotein 1)
- Stk39 (serine/threonine kinase 39)
- Supt6 (SPT6, histone chaperone and transcription elongation factor)
- Thoc1 (THO complex 1)
- Tmed4 (transmembrane p24 trafficking protein 4)
- Trappc12 (trafficking protein particle complex 12)
- Tspan12 (tetraspanin 12)
- Ube2j1 (ubiquitin-conjugating enzyme E2J 1)
